TRIM58
Homo sapiens, miEAA, miRTarBase mature

microRNAs (18):
- hsa-miR-1295b-5p
- hsa-miR-1912-3p
- hsa-miR-26b-5p
- hsa-miR-3130-3p
- hsa-miR-3130-5p
- hsa-miR-4252
- hsa-miR-4438
- hsa-miR-4482-5p
- hsa-miR-4731-5p
- hsa-miR-500b-3p
- hsa-miR-5089-5p
- hsa-miR-5589-5p
- hsa-miR-619-5p
- hsa-miR-6504-3p
- hsa-miR-6506-5p
- hsa-miR-6807-5p
- hsa-miR-6849-3p
- hsa-miR-7151-3p
